mitochondrial NAD transmembrane transport
Sus scrofa, Gene Ontology annotations

The process in which NAD is transported across a mitochondrial membrane, into or out of the mitochondrion.

Identifier: GO:1990549
Parent terms: is a NAD transmembrane transport
Aspect: biological process
Evidence codes: IBA biological aspect of ancestor

Genes annotated directly (1):
- SLC25A51 (solute carrier family 25 member 51): involved in, IBA
